Organism: Homo sapiens
Source: TFLink, small- and large-scale evidence (part 3 of 5)

Targets, continued:
SASS6, MAT2B, TMEM101, PLAGL2, FUCA1, GPC2, PARK7, ZEB1, PHF2, TP53AIP1, GSK3A, BLVRB, RPSA, ASAP3, FASTKD5, KCNJ11, PLAC9, NKX2-3, PKD2L1, CLIP1, LRRN3, PKLR, CFAP206, RWDD2B, CFAP57,
MTA3, THOC7, SPATA13, B4GALT2, NANP, MAPKAPK2, SNX16, TLE1, RASAL2, LIMK2, VPS53, RNMT, LMF1, RAB27B, AKAP11, ACSM3, NAB1, TTLL9, LHFPL4, ZBTB17, CARS2, ZNF425, ELP2, MYBPHL, ZDHHC19,
CACNA1C, EFHC2, TOR2A, ATP5MC1, ITPR2, RPF1, DMC1, HS2ST1, KAT2A, MAZ, HNF1B, SEC11C, ADNP2, RAB3D, ANKRD16, VPS13B, HGH1, GOSR1, MUTYH, TMEM266, CD320, PPM1H, PLPBP, CCDC73, TMSB15B,
TFAM, EBP, PUS1, ZNF16, BLK, OTULIN, TNNC1, TWIST1, KRTDAP, HACD2, SLC16A1, SART1, ENAH, NUP43, NT5E, DDR2, PSMD13, DEFA6, LRRD1, MYMX, CHRM3, OAF, SDCCAG8, TMEM256-PLSCR3, IFI27,
LTBP1, TBC1D4, SNRPD3, KCNS1, PTPRG, ZFAND5, R3HCC1, ACTL6A, CARD16, NDUFA6, SEMA3C, CYB561, ETV2, CDKN1C, POLR2H, SLC51A, MRPL57, GPR35, CTIF, ZFTRAF1, DLX1, PREB, TRAF3IP3, JOSD2, APOLD1,
RNF125, CDC50B, SLC41A1, MT-ND5, MIDEAS, NTSR1, ZFAND1, MARCHF7, TASP1, C15orf62, ZNF277, SCARF2, ANKMY2, IFT140, ACTN4, ADPGK, FGF16, AASDH, PARP16, DNM3, TUBA4B, CLTB, PCNX1, CHIT1, TRAPPC10,
CHMP5, CRB2, GALNT18, GPAA1, ATAD5, AGBL3, H2AC18, ZCCHC8, SREBF2, MRE11, ITGB3BP, WRAP73, SARAF, MATN4, IL10RA, ZFP1, CA5B, NRSN1, VPS13D, GDAP1, NTRK3, NINJ2, UGT2B10, MAP3K20, SDE2,
MARCHF4, HNRNPLL, TXNRD2, KLLN, EIF1AD, ZC2HC1C, DUSP22, INHBA, LPIN1, ITGB8, RTN4R, TF, ADRA1B, GNG2, EPPK1, MATCAP1, TOP2B, DOK2, SLC25A44, SGPP1, INAFM1, UBL5, ING1, CFAP20DC, MEMO1,
CSDE1, GNE, ART5, TCHP, STAMBPL1, CERS6, IK, SRA1, NBEAL2, ALAD, SRSF4, CFAP410, TOMM22, SCX, MCTP2, CRTC1, BTK, SYN2, LMNTD2, FBXL15, IGLV2-8, FAM13A, TIMP3, WNT4, KCTD8,
LAD1, GLB1L, NLRP4, ABHD2, ABCD1, FKBP9, ANKRD28, NUP210, MUCL3, ADAT3, ZKSCAN3, KIAA1549, KIAA0930, OXTR, RGS14, GLB1, RETREG3, CENPC, ZYG11A, RANGRF, WWP2, CFAP43, SAFB2, KLK9, PRDX1,
ZNF503, MPV17L, ZNF177, SAMSN1, STK26, ZSWIM3, YIF1B, TGFBR2, CCDC82, RTL8B, PLEKHD1, KCNB1, FDPS, LINGO2, MCM7, IGKV1OR2-108, TSPAN16, UST, TRAV3, ATXN2L, GALT, CLDN16, ANKLE1, ZNF34, ASCC2,
DLL4, COLQ, RIF1, WDR59, SLC35A3, SFRP5, ASPH, GOLGA6A, ACADL, SLC25A35, ACOT13, RAB32, GALNT2, RAD51C, APOB, NSG2, SDHB, POM121C, PUM2, PAG1, FZD7, RBM45, ZXDC, HACL2, LNPK,
SERPINA5, MEGF6, KHSRP, INSL6, SLC9D1, IFT54, MRPL12, PRKAR1A, CXXC5, IAH1, APTX, KLHL10, SEMA6A, NBEA, CAPRIN1, COX6C, INA, ACBD5, ERMP1, NME3, H6PD, ADRA2B, ATP6V1C1, CTBP1, FUOM,
TMX4, C1orf54, COQ10B, FBXO22, ATP8B3, MEOX1, CYREN, GFER, RNF2, AP3B2, EIF3I, ZNF619, SPRY2, SMARCA4, NCAPG, ITIH2, LEO1, ACCS, CACNA1B, MOB3C, SCAND1, TOPORS, DHX15, VMO1, ATRN,
AHR, METTL26, SDR16C5, OR2L3, MLF2, DNAJC24, TSR3, NLRP2, MYO1C, RAB11B, ZNF224, ZSCAN10, FBXO34, SLFN5, C5orf15, TFRC, GASK1B, SLC35D3, TTC9B, NEXN, ACSL1, MAP3K2, SYNE2, HOXC11, FAM53A,
USP2, CRISPLD1, HAT1, UPK1B, WBP2, CCDC90B, NLRP7, TMC5, UBE2G2, MESD, EMC2, NBPF3, PCDHAC1, GPAM, CDK12, PDLIM4, EXOC7, SYAP1, MIS18BP1, YIPF5, KCNK1, LIMS1, GJB2, RPS8, ZNF853,
MAPRE1, KCNJ2, MSTO1, MOB4, TMEM217, CSNK2A2, MGME1, NDUFS7, MIXL1, GNA13, NXPH2, PNISR, RWDD3, CDC40, UBE3D, HPRT1, TBCA, ROCK2, C22orf15, ZNF229, CDH23, KLKB1, SPOPL, SLMAP, COLEC11,
TSLP, SDK1, EIF4E, MRPL47, DXO, LVRN, SLC60A2, TPP2, LGALS9, FGD2, SHISA5, TRAPPC3, SLC23A2, SUFU, NDUFAB1, ZNF362, CDCP1, C8orf33, PSD4, ATP5MJ, ARHGEF40, MAP4K1, OSBPL5, PPM1M, FLNB,
FUT1, KRT77, ENTREP3, CREB3L3, TMBIM6, PIK3AP1, HPN, ETF1, COBL, PLBD2, NUDT4B, RRP9, TYK2, PEG3, RAB19, PARP12, C9orf40, FOXP1, CCPG1, AGXT, H2BC1, SOX21, MAD1L1, LYSMD3, GOSR2,
TEP1, RAB21, CPNE8, PRR35, DLGAP5, GATD3B, SHROOM3, GAREM2, LMO1, LZTR1, FUNDC2, MOB3A, POLR2E, ZNF449, VSTM2L, PRAME, RTL10, ATAD2, H1-4, CNN2, OBSCN-AS1, MACROD1, RBM48, ZNF653, AKAP3,
DYNC1LI2, TGM5, SOCS5, RNASEH2A, COG4, ARPIN, MTRR, MFSD1, TJP1, TOGARAM2, ELANE, ARHGAP22, DYNC1I2, DNAH6, MAGI2, NCOA4, RNF123, KCNAB3, MRPL52, ARRDC1, BPIFB4, MACF1, IFITM1, F7, ACVR1,
CENPP, CHGB, UCHL3, TRAJ31, PCSK1, BCL9, ZFP37, NECTIN1, ARVCF, ARL1, BROX, SATB2, RPL39L, CXorf38, TRIM33, IL17RA, ERCC5, GDNF, TXN, KRTAP10-1, ASPHD2, CAPZA1, WFIKKN2, SPTBN2, TBC1D14,
RTKN2, KCTD9, AMN, MFN2, ARL5B, CALM2, ST6GALNAC5, RUFY1, FIBP, SNAPC5, SLC35F5, DYNLRB1, TRMT10A, NUDT3, TLK1, PIM3, MIMS2, RNF145, TBC1D22B, AFTPH, B2M, MPDU1, MRPL50, PLCG2, ARL14EP,
LEFTY1, MYO7A, RUNDC3B, SP2, ADAT2, KCNG1, TRAPPC1, HNRNPL, EXO5, PPP2R3B, POLR1D, NICN1, ELAPOR2, PGD, RRAGB, RSPH14, TFIP11, LONRF3, GTPBP6, FKTN, CA4, CETN1, SEC14L5, GMPR, LRRC24,
C16orf86, YWHAG, KLK4, CSF3, ZNF416, TPRKB, TRIM39, ZNF101, DNAJC19, ATP6V0C, CREB3L4, HEPH, ZNF771, NFATC2, BIN1, POMT2, RAB3A, NOXA1, ZNF717, RANBP3, OPN4, TMEM47, RBP1, BNIP1, TRIM15,
PRRT1, TIRAP, LONP1, ZFAND6, TMEM184A, AOPEP, RCOR1, MRPL19, EIF4B, ABCA6, TFB2M, ALAS1, TYW1, PNO1, CBR1, HIVEP2, SRRM3, GNG11, OPRM1, PLXNA2, ROPN1L, ARL15, CLCA2, CD52, DEUP1,
GATC, PRDM1, HINT3, C20orf96, SLC6A14, TCN2, TMPRSS12, SLC18A1, CDK4, SSMEM1, SEM1, GRTP1, MLLT10, ZBTB8B, ADAMTS14, MLKL, GLIS2, YBX3, TK1, ARSG, IGSF1, DONSON, FBXL19, SLC25A36, ZNF350,
CPA5, PSME2, SIPA1L1, FARP1, ARHGAP6, MYC, C1QL4, B3GALNT2, PEX6, PFN2, KCNA5, ATAD1, FAM228B, TBXA2R, ZNF23, C1QBP, XRCC4, FKBP8, REEP4, DDX59, MTSS2, TMPRSS4, PDE9A, PHOSPHO1, ACADSB,
CNN3, TRAJ50, CIMIP5, CSNK1E, IFT122, TLR7, NPB, HSD17B10, REEP1, ZC4H2, FERMT1, POGK, PABPC4L, ANTXRL, CBY2, LYSMD1, GNL3, MBNL1, CDIPT, ZNF225, SOX10, DDOST, MROH7, MON2, NIP7,
GLMN, CTBS, TMEM198, AK4, PLS1, ASAH2, FOS, IFRD2, ADAMTSL5, LGI2, ABHD13, ANXA1, DEPDC7, ARF3, ZFP36L1, ZNF728, HBG2, IFT70B, IL18, PRSS16, CEBPE, RGL1, HIPK2, MYL11, ERFL,
DIPK2B, SMAD2, KCNIP3, ZNF461, CARHSP1, FAM78A, ZNF324B, MTMR10, MMAB, VPS33B, BHLHE41, HIF3A, RBIS, NAT10, TMEM238, PSMB8, RAD51D, SIGLEC10, DGLUCY, SCGB1A1, EPHA4, COCH, HSPBAP1, LRTOMT, RSRC2,
CYTH3, SLC17A3, GH1, MARS2, ARPP19, KLHL26, SKA1, EPB41L4B, ASAP2, MYLK, FXYD3, TTC28, SLC35F6, ANXA6, AIM2, TMED6, MCM3AP, RAB36, SHKBP1, THUMPD3, TMEM11, INPP5F, ALDH4A1, NKAIN1, CREB5,
P4HA3, RPL31, DCAF6, ID3, ANKRD13C-DT, DTNBP1, FAS, SCG5, MSH6, TEX2, RGL3, MARCOL, BNIP3L, ESM1, MNT, STAR, CUL1, DERL1, ZNF843, PPARG, ERVMER34-1, BRPF1, DGKA, TJP2, SLC10A7,
PRR25, LRP2BP, ZMYND11, GOT1, ZNF768, RUFY3, ZNF668, FBLL1, ANP32B, TK2, ABCC1, PI4K2B, STK24, STMND1, BRPF3, NAA35, LINC03040, CAPN15, FIMP1, DORIP1, IMPACT, SNX4, CIC, TMEM38B, CLDN7,
TFB1M, ATP8B4, ARSB, SERP1, SMARCB1, HSD17B7, GPR137C, PPFIBP2, SAP18, VSNL1, WFDC2, ACSS1, SNX17, PDLIM7, IRAK2, UGDH, GNLY, ZNF780B, LETMD1, NOAZFP, FAM120AOS, PHF12, ESF1, SHANK2, ATP6V1D,
METAP1D, ST7L, SAAL1, PHF23, DCP1B, LRRC23, ACBD3, TAF15, BIK, CLDN14, SPG21, RNASEK, MBTD1, RAPGEFL1, ADSS2, MDGA2, IMP3, BATF2, EPHB4, GRM8, FNTB, TMEM38A, METTL15, RPL10A, NHERF1,
GTF3A, SFTA2, PTX3, FNDC11, CD24, GLP2R, CTC1, HOXB9, ACACA, SELENOO, PDCL2, CEP83, SEMA4C, CHEK2, HLA-DOA, GABRA2, TRIM63, SPMIP3, VTCN1, RRS1, FBXO39, PDIA3, TMEM50A, KIF18A, KRT34,
RARS1, TTLL11, FAM43A, TRAPPC11, SSTR2, WDR3, CCDC6, MAP7D2, TMEM14A, CD22, KIAA1958, HEATR5A, PRKAR1B, CENATAC, TNFSF9, SMU1, GGA1, EVL, PTAR1, TM7SF3, PPIL4, FEZF1, TMEM168, SUMF1, RFXANK,
VASH1, FANCD2OS, TOM1L1, C3orf80, ZRSR2, DES, PRR36, MLEC, SH2D4B, MDGA1, YRDC, CPB2, FMNL3, LCN15, FGF11, RXFP4, FSCN1, BAG6, CHD1, RPP25L, ANXA9, GTF2H5, DPPA2, PSMD7, COL9A1,
GATA2, SACK1H, TIMM17B, POLB, ADH4, DOP1A, GPR158, KASH5, TEX22, PSG8, KIF26A, MSI2, THOC1, LTN1, ADAP1, RTF1, CAMKMT, CUL4B, PDLIM2, GNAS, SLC25A3, SKP1, AIFM1, ABHD12, GPATCH2L,
XRN2, LHX4, C14orf39, ADAMTS16, HAUS1, PLA1A, SIM1, TEK, ADH1A, CDH16, ZNF600, MANF, CYP27C1, FAXDC2, PXDNL, DUSP7, ADH5, WFDC3, SLC25A11, ADCY9, LRFN5, SPATA25, CMPK1, SPACA9, SF3B1,
COL4A6, ATP11A, GADD45G, SLC38A1, POLH, AGAP2, TUBA1A, NOTCH1, CILK1, RSF1, PTPN1, IVD, TKFC, SPDEF, RPS18, YEATS2, MPZL1, ALOX12B, GHRHR, NECAP1, XPNPEP1, HYAL1, SPMAP2L, MTX1, HSD17B3,
ZNHIT1, DNAAF19, ANPEP, MYSM1, MRPS12, TFAP4, DMD, ANAPC5, SLC41A3, ZNF593, SREBF1, PLAG1, DEGS2, IGSF21, ENPP5, CTSC, GRIK1, RPL41, LARP7, RSKR, RBFA, OBSCN, TMEM242, TMEM65, DBH,
PRMT2IP, YWHAB, APC2, ARMC9, DAP3, ASGR1, CARMIL2, ZFTA, PCBP1, SDHAF4, ZNF750, GAN, CFAP251, DLX3, CD300LB, GPHA2, ZNF891, TRPC4, LRAT, SUZ12, SLC18B1, LBX2, KCTD13, ZDHHC6, SETD1B,
TSEN15, SMIM12, RBM23, NRXN2, CLK2, SRP54, RPS20, ANKS4B, SLC37A3, BTN3A2, PTP4A3, NCAPD2, ALOX5, CCDC39, TENT2, LIG4, TBK1, MAP1B, COMMD5, PPP1R16A, HEY2, OLR1, RNF128, HK1, CBX7,
PDE4D, UNK, ANKS3, CCNP, JAK3, CRTAP, AQP1, HECTD3, RNF170, LSM12, RINT1, RNF114, RNF25, FEM1A, PREP, ZNF888, TEX14, GINS2, PITHD1, FYB2, MAIP1, ARL8B, SMURF2, CIITA, PPP1R1B,
BECN1, TSC22D2, CEP170, ZNF737, RGL2, CLU, ZNF398, CCHCR1, ERCC1, ZBED4, FTSJ1, ACTL6B, TTC9, ARMCX1, PTPA, SLC4A7, LAMC1, ALDH9A1, COL18A1, HLA-DPB1, DNAJC17, C10orf71, DENR, MAP3K14, ATOX1,
MRM1, TXNDC17, ALB, YTHDF3, ELOVL5, RPS9, NICOL1, TOX4, FGF18, SYNJ2, POGLUT3, PLEKHM2, DCUN1D1, DRC5, BICDL1, KCNQ5, IDH1, DLGAP4, BAZ2B, FUBP3, PCNX2, N4BP2, GREB1, DIS3L, REX1BD,
ZNF32, CABCOCO1, HIGD1A, GNL3L, EIF3M, PGBD2, INTU, BSN, ZNF391, TXLNG, CYP11A1, PTGR2, ECI1, CLP1, COX5A, ZNF732, TMEM169, ETS1, ZNF608, ZNF724, RIT1, GPALPP1, TOR1A, GPHRA, LOXL4,
FAM89B, CHUK, NCLN, UBE2R2, WIPF2, C1orf174, RNF225, GANC, ABAT, HERC3, DPY19L4, ZBTB49, ITGA11, LRRC32, SLC10A6, TRUB1, INPPL1, TRIM25, UPP2, FOXA2, GPIHBP1, NTAN1, PSMG3, SBNO2, HARBI1,
SNX13, NPPC, PYY, YARS1, PDAP1, ZNF575, SLC22A11, WDR20, REDIC1, SLC6A4, RGP1, COA5, NT5DC3, VAV3, ANAPC4, NBPF1, TAOK3, ZNF528, LGALS8, ERP44, NHSL1, TRIM69, IQCB1, CSPG5, PROS1,
BTBD9, LZTS3, YPEL2, DRG2, NRDE2, C8orf44, PPP1R13B, CCNK, TAC3, MLLT3, ISY1, CCDC57, H1-0, WDR25, DUSP1, SCNM1, KATNB1, ZBED3, MIPOL1, MECP2, SPINT2, FGD4, NOL4, NDRG4, CRYBG2,
KIAA1671, RPUSD1, SUPT6H, FILIP1L, EPS8L3, CACNA2D1, CMC4, MAD2L1, VPS28, HSPB8, ZDHHC21, MYOM2, VMAC, TSLIG3B, TAPT1, TUSC1, USP14, RWDD2A, UBXN4, TRABD2B, TMEM200C, WSCD1, RBM4, VIPR2, HEATR3,
HACL1, CDC42, SLC35E4, RIOK2, AKAP7, NMUR1, C4orf54, AXDND1, CDH22, BTBD17, SERINC3, ZNF446, C11orf96, ATM, GPR18, CETN3, HILPDA, SPINK5, PRSS8, NAALADL2, DMRTA1, TWF2, CYP26A1, SBDS, TTC21B,
GPR3, RANGAP1, RNF8, RPRD1B, PLCG1, RBM38, JMJD1C, ITGAE, RBPMS2, VCAM1, GRM4, PDE11A, LOC101059915, SCAI, DNAJC1, VMA21, MAPKAP1, MFGE8, PEX5L, WFDC11, PDPK1, H2AZ1, DAGLA, RPL32, CCDC33,
POLE, PARD3, ERCC6, CYP4F2, PTDSS2, NSD3, CSF3R, SLC5A9, DHRS7B, WDR76, TANGO2, STIL, SYNDIG1L, UBL7, LSM1, NSDHL, TENM4, DDX20, ADGRA2, RNF6, PIK3R3, MBD3, CCDC30, RNF144A, STK38L,
ZNF8, FTCD, USP36, GRID1, PARP8, EEF1AKMT2, CCDC152, MND1, SYNGR2, LAMB1, UNC79, LYAR, RPS6KB2, SF3B4, LZTS1, TEKT3, BEX5, SPATS1, SNURF, CPNE5, AP1B1, HNRNPH1, MS4A7, PSMB6, FAM8A1,
EXPH5, ASB6, CEP97, FBXO21, MAT2A, EFCAB9, EED, BRD4, WDR48, YIPF4, ZFP92, ANKRD36, HSH2D, KRT78, LCNL1, ANO3, MAPK14, GPR63, CRHR2, GDAP2, ESCO2, EIF1B, OSTM1, TMEM150A, CLDN9,
ANAPC10, C1orf146, TATDN3, TUBA1C, ADAMTS1, HRK, COL5A1, FAM111B, LY6G5C, MFF, SPATA2, PANO1, MTHFD1, ERMN, AURKB, HMCN1, HJV, RPL3, SLC35E3, MTARC2, LMBR1, ARMC5, PLAAT1, TBX21, CCDC88A,
GLT8D2, ABHD17A, SMKR1, WTIP, ATP6V0D1, ITGB1BP1, TRAIP, PON3, SMCR8, C4BPA, SBSN, CYP3A43, GLS, DHX35, AGPAT4, ITGAV, C18orf32, TRIM27, PIAS3, RIMKLB, KPNA6, MRPL18, IER5, KNOP1, SARNP,
SGIP1, GSDME, SRPRA, EXOSC2, ANKRD50, PLA2G2A, LARP1B, TERT, DHRS7, ABCC12, FADS1, CXCL17, GALNT10, HSPD1, TMEM175, SHISAL2B, TLE3, CCL20, PKMYT1, SPRYD4, NNAT, DENND3, ZBTB2, PSTPIP2, HINT2,
SLC25A17, SLC27A4, GARIN1B, NOP16, SYT3, ZKSCAN5, ZNF526, GTF2E2, SLC25A15, PRR13, GSTK1, UBE2L5, BIN2, ICAM5, KIF20B, ZNF75A, YAE1, PHPT1, OPA3, TRIM45, MSL3, TRIM7, AP2A2, SMAD1, AQP11,
KATNAL1, HTR1A, PRELID3A, USP40, ZNF790, PGK1, SLC8B1, H3C1, CD274, COL25A1, PCSK6, HP1BP3, PRRG1, RPL15, STX18, DNAJC14, DNAAF10, KIF14, SAT1, UXS1, CCSAP, P2RY2, LAMTOR5, FAM91A1, CCND1,
SMIM26, CDKAL1, KLC3, LRP1B, CLK1, PARP1, DIPK1B, CDH6, ANGEL2, POMZP3, NOS1AP, MARCHF5, ANKRD13C, WDFY1, ZBTB43, SMG5, DIP2C-AS1, MYH15, DNASE1, FKBP2, MINPP1, ESRP2, LGR5, MRM2, PLCH1,
NPL, CLCNKB, NSUN3, TULP2, SLC25A38, SGSM1, FGF5, PCDHGB3, MRPS15, SOWAHC, MRPL42, TMEM164, TZMP1, PIGT, TIGD6, NRSN2, METRNL, AMACR, MRPS5, DNAJC25-GNG10, ZBTB8A, MRPL27, SMUG1, KRT15, TENT5D,
TMEM225B, SCARB2, GNPAT, CASKIN2, NUP88, ACY1, PGF, FBXO17, TREML2, TRIM29, WDHD1, MASTL, TUBGCP4, HELB, PROSER1, UBE2A, FBN3, PABIR1, NDUFV1, ZBTB26, ZBED6, NUP133, DCTN4, CEP162, PDGFB,
NIT1, ILF2, SRSF6, LGALSL, MRPL53, GMFG, RPS28, HIPK3, FDX1, GTPBP1, PER3, OSBP, CSNK1G2, SCAF8, QSER1, PRPF31, APPL2, ALG11, EVC2, STT3A, PLA2G4C, FAM227A, TAPBP, MYO9B, KIF22,
ODAD4, TMEM107, NRN1L, SERAC1, CNBD2, B9D2, RBBP4, STARD13, WDR41, HNRNPUL2-BSCL2, PTTG2, NDUFA2, TSPAN3, PCBP4, MAN1B1, LHX6, MYO18A, ZNF846, ZNF112, C3orf52, PLSCR2, TTC8, RAG1, PTAFR, ZNF605,
PGAP4, ABCB9, RIPK3, LARS1, P2RX6, SYNCRIP, ANKRD18A, TNFRSF19, ST6GALNAC3, ZNF215, MIF, ARID3A, NPM2, RRAD, AREL1, RBMX2, KIF11, SIX6, ZNF280A, MYL4, ADAM8, SP8, SMIM10L1, EXOSC1, POLN,
FTL, PRRT3, CABLES1, MARCHF3, PHYHIPL, ADGRB3, LIMK1, CNOT1, CRIPT, EHD3, NFYC, XPO4, CPA4, AKR1B1, CERS2, PSEN1, VPS33A, CHST7, FAM204A, CKLF-CMTM1, RND3, BTN1A1, ZC3H12D, AHSA2P, ITLN2,
DGKQ, AZGP1, ERO1B, SHH, SNF8, UFM1, FLNC, FAM135B, QTRT2, CTTNBP2, MYADM, CENPT, VIM, EPC2, ISG20L2, GFAP, IFT52, NUBP2, OLFM2, DNAAF3, GON7, NUCLEOLIN, MTCL3, RGS3, TM7SF2,
APH1A, LRP3, TM6SF1, SGK3, GLI3, CHD6, PSRC1, CAMKK2, GSG1, ZDHHC14, PPP6R2, CCNB2, TSPAN12, CEP112, SUGT1, QRFP, FGD5, BCCIP, SPOCD1, THRA, C16orf46, SEMA3B, FUT4, DMKN, RELB,
CERS5, KDM4A, TEX38, RAD51AP1, AKR1C2, PLEKHB1, LRRIQ3, SH2D5, GLDC, AAR2, BMP7, ASB3, KCNN2, CHMP2A, UTP14A, SDAD1, DNAI3, IGLV8-61, NFU1, NT5M, TMUB2, CRYAB, CATSPERH, ABCF3, TRIM67,
NKRF, CAMK1, TMEM26, ITGA3, WASF3, PCDH11X, GPR15, GCC2, FAM24B, TESK2, NACC2, PTBP3, POLR2G, ZNF514, SFRP2, RGS12, D2HGDH, SCO2, MTMR14, JTB, SAXO5, PPP1R9B, PCBD1, PAICS, H2AC25,
ZNF443, CSRNP3, IL27RA, RCE1, BEX1, FBXW4, NEGR1, NMRK2, FAM86C1P, AKR1A1, SLCO3A1, MINDY4, GRM7, FAM114A1, POLE3, RASL10B, MOGAT3, ALDH3B1, GAD2, HMOX1, MCTP1, TRIM21, CENPI, PDP1, ARID3C,
PGAP6, GGT1, ZNF823, PSMC3IP, PGAP1, RASGRF2, CA11, UFL1, ARB2A, FCRLA, DCAF15, FNBP1L, SSPN, COMT, HADHA, USP47, SENP3-EIF4A1, SH2D6, KLHL11, RRM2B, SCGB3A2, ABHD8, AIF1, PCLO, NXF3,
KCTD5, PPP1R3E, SH2B2, SLC6A17, PRDM2, PIN4, SLC71A1, PSMC4, TAGAP, TTC17, MOGAT2, KATNIP, AHNAK2, UBXN2A, RERG, SF3A2, NDFIP2, WDR87, PLK4, GLUD2, PSME3IP1, SGCB, LGALS3, NEK3, BCAP31,
SELENOI, ZDHHC5, ZNF567, LRRC9, IDO2, EIPR1, SREK1IP1, ZNF324, RCC2, VPS37C, MRPL43, DCDC2, API5, SELENOV, IRX2, KLHL20, NDC1, NXF1, ACTR5, DDI2, HPR, GEMIN2, LILRB3, DCP2, AKAP5,
CH25H, KAZALD1, ICMT, TRNAU1AP, JHY, WSB1, TEN1, SPG11, WDCP, ABCD4, ZC3H4, DNAJC10, HIRIP3, CRLF2, ZFP3, TRIM36, NPTXR, NT5C, ACTR8, RPP30, SLC20A1, LAMP2, BLVRA, SSBP4, MFHAS1,
CLCN3, RFPL4B, IKBKE, PAFAH2, ODF2, CLMB, AKR1C1, SCYL1, HMGCR, DDX46, HOXA5, MISO1, SYNGR4, PPAT, CCNL2, CIART, ZMYM5, TFDP1, BAIAP3, NR3C1, GMFB, POPDC3, SAA4, TNK2, PHLDB3,
EBF3, FANCI, MTOR, NHLRC1, PLA2G3, SMAD6, SLC26A6, SPATC1L, CEP164, CCDC116, PPP1R36, DDX19A, COXFA4L3, CDIP1, TOMM34, GPRASP3, AIMP1, EXT2, BLOC1S4, KLHL27, C19orf12, UPK3B, NTF4, ZNF512B, RUBCNL,
ZNF638, HMGB1, WDSUB1, MST1, PALM, RER1, PPP2CB, CASKIN1, DGAT1, PSMD1, SLC39A5, SRSF7, HSD11B2, UVSSA, SCP2D1, NAB2, PLPP3, HSD11B1L, GPKOW, SRCIN1, SMPDL3B, CHRNA6, SNRPD2, KDSR, DNMT3L,
SLC2A2, ADM5, SYPL2, NCAPG2, KCTD16, PC, TMEM182, VCAN, H2AC7, PRPF18, PPP1R14D, CHID1, CCDC106, C22orf46P, TMEM115, CYB5A, GDE1, SPSB1, HLA-C, TM9SF2, ZNF860, MRPL44, CCDC121, HDAC3, C19orf33,
CFB, RNASET2, BEND6, FMNL2, DCTN5, YBEY, TMEM42, DNAI7, ZNF385C, PPOX, TBX6, TBR1, MAP1S, PCDHGA3, PLSCR3, PCDHGA10, PJVK, ARL6IP4, CNIH3, NBPF11, G6PC3, SHMT2, ICA1L, ALCAM, STK40,
UBTD1, TRPS1, ABHD14B, STEAP3, ARHGEF17, HNRNPA1, RNF207, TMEM250, TRBV20OR9-2, DAZAP2, PPP1R21, NDUFAF4, GP6, MPIG6B, ANKRD26, TRIM11, ZNF451, ZNF444, RNF212B, RRAS, ELAVL2, SFXN5, CREB1, DDX55, PLGRKT,
PCDHB15, NUBP1, ALDH2, ART4, RASIP1, INAFM2, H4C1, SIX1, DCAF17, SERPINF1, MRPL38, SLC22A1, KCNK12, PKN3, PLOD1, ECHDC2, BBS4, PMM1, TATDN1, CCNYL1, VGLL3, LRFN4, SOX15, USO1, ATRX,
COPB1, POM121, FGF8, DNAJC13, CENPX, SORBS2, LSG1, CDK2AP2, TAS2R14, ARID5A, HBP1, CERCAM, USP43, MRFAP1L1, FBXL7, UROS, TRPM3, WNK4, ZNF776, DDB2, SRPK1, POMK, KIF1C, RHOBTB1, NANOS2,
CALCOCO1, CEP128, SOD2, SMARCAD1, TAPBPL, GABPB2, RPUSD2, SRBD1, TAF1A, APBA2, TMLHE, AHCTF1, RBM5, NR2F1, IRF4, MRPS24, APOA1, DRAM2, WAPL, LILRB1, ANO1, RSU1, ZNF346, GRHPR, ZNF232,
CARD8, CEP85L, ZNF3, AMT, DENND2C, PPM1B, DRC10, TEAD4, NOL12, ARLN, TBL3, PARP11, YWHAQ, RAN, TXNDC2, TMEM86A, ADSS1, NFE2L2, ENDOD1, SOCS3, LDOC1, AP1S1, COQ2, MRPL15, RAB27A,
PPHLN1, IL32, EID3, TICAM2, ABHD15, ATP2C2, REV3L, DNM1, MYBL2, C1orf116, APBB2, RAB4A, FADS3, RPL18A, DVL3, DAZAP1, ETNK2, EBF4, CABLES2, UFSP1, ANAPC2, CTDSPL, DEF8, CDPF1, PHF20,
TIMCC, COMP, CCDC144NL, MAP4K2, POLR1F, SNAI2, MED20, FBXW8, POLA1, MTMR12, UNC80, SLC61A1, DOLK, BASP1, OTUD6B, TMEM72, RPAP2, ARL2BP, VDAC1, FUBP1, POLQ, INSIG2, E2F7, PLEKHF2, GLE1,
ZBTB10, GBGT1, GDF5-AS1, MEAK7, POM121L2, ERLN, NPY1R, SLC13A5, DHX40, ABL2, LUC7L2, ANKRD24, MED23, ITGA2, ARMC1, DENND1C, GCFC2, PEX39, THOC6, CAPN7, LAMA2, EPM2A, VDR, ITPKC, FOXB1,
AREG, RAD9B, CDC123, CARD11, AGBL5, TRIM31, TRIM37, AKNA, ASMTL, PAAF1, RAB5B, ALKBH5, DBT, P3H1, LITAFD, LOXL1, FLT3, NEUROG3, PPP1R15B, ITK, SAC3D1, COA1, ZNF484, TRMT2B, VIRMA,
PTPRR, EIF4EBP2, DENND2D, MAOA, CRYM, TXNL4B, ZCCHC18, FAM171B, ADAMTS2, TMC1, GALNT5, KLHL7, PFDN2, CRYBA1, SMIM20, ZNF480, MPC2, CIMAP2, SLC35H1, DNAAF8, IDO1, TET1, MTMR11, RHOD, MEN1,
CPLANE2, PATL1, FNBP4, FANCG, DENND2B, ASPHD1, PRPSAP1, SATL1, ANKRD35, OPA1, CMSS1, TRIM62, CCDC88B, RAVER1, DDIAS, UBE2V2, PPP3CC, ZNF564, AMPD3, FAM161B, PGM1, PRCD, INPP5D, SEC14L4, TMEM223,
TCAIM, NR4A3, PTGER4, CNOT6L, PEX1, GET1, ZNF429, MYO5B, UIMC1, TRIM71, SPATA24, FLNA, PIEZO1, TADA3, PCDHA4, ZNF544, MEPE, SBF1, PACRGL, NMRAL1, CHRNA9, PALS2, DDX3X, ZDHHC23, SALL2,
SERPINE2, ATP5MK, ZBTB34, DCTN1, TMEM59, PROCA1, IGLV3-22, B3GNT4, ZNF620, DENND5B, LRRC8C, TAX1BP3, ITPK1, B3GALT4, TTC13, SEC61A2, SLC25A20, MT-ATP6, SNX6, SEPTIN6, KIF17, CTDP1, ZNF780A, MRPS28, NCOA7,
RPA3, ZNF587, DIPK2A, ACOT2, TIMM44, NIPA1, HOXA7, PWWP2A, HAUS4, LRGUK, PNMT, KCTD14, AGTR1, BRD3OS, PIGG, IGLV2-33, MIP, SSRP1, ACADM, DKK2, KCTD21, CCDC149, PRSS27, HCN2, METRN,
DNAH3, RHOF, EID1, TRAJ47, DPYD, SPIRE1, DGAT2, TBC1D8, NDUFA9, GPHN, MLST8, PABPC5, BRCA2, NHLH1, ZNF814, ATP5F1B, CFAP144, ATP5PD, PTP4A2, ZC3H18, ZNF541, CCDC68, ZNF25, TFF3, SNRPA1,
CLPX, NXPH3, C8orf88, CDKN3, DAND5, PITPNB, APOL4, GRIN2D, LINC02694, TSLIG2, SEMA5A, FYRD1, SYNC, PLXNA3, CEACAM5, SLC5A7, SPAG17, HDAC10, NAPEPLD, FAM181B, CFHR1, TNK1, IFT81, CDK11A, CA1,
CHST2, NTAQ1, NEFH, RIPOR1, PPP1R18, CDK17, DDC, ARRB1, MTERF4, INSYN2A, IP6K2, PCCB, CACHD1, MYO1H, NHLRC4, GSDMC, F2R, SLC1A7, CSAG1, PIK3R5, INPP4A, TBC1D25, SAR1B, SHC1, PSMD4,
BAX, FBXL8, STAT3, NUDT5, FZD1, PMPCB, VEPH1, GATD1, UBE2B, SRXN1, DNAJC15, DLD, MYLK4, TNNC2, TSPAN19, FOXC1, CSTPP1, RFXAP, DPEP2, COX17, PCDHGA2, TBCE, TCTN1, EEF1AKMT4, NRG2,
HSPA5, RNPEP, CABP1, IGFBP4, URGCP, SLC25A30, OSBPL8, SLC22A17, SACK1G, FIGN, ZNF746, MRPL30, FKBP3, CNOT4, MAP2K6, GIPC2, CAPN13, PELI1, ANOS1, SLC2A9, PIM1, ALG9, MYCBP2, ESRRB, METTL27,
MRPL3, NDUFB8, ARMCX4, FOXI2, FN3K, PCMT1, GNB3, IL17RC, MEGF11, CYB561D2, SLC25A51, CEMIP, SPEG, FABP6, CD46, BCL11A, ZNF614, PTBP2, RCC1L, CRLS1, SUCLG1, RBM22, GDPD3, TGDS, GAL3ST3,
ADCYAP1, ZSCAN2, SMAD3, SPIN1, GARRE1, BTRC, SBK1, C1orf21, TTI2, S100A7A, RFX6, MLYCD, ATG4B, EXOSC7, ZNF644, H2BC9, GLI4, CPPED1, NGDN, SACK1A, EIF4H, MYO1E, ZNF28, PIGX, PLEKHH3,
MAP3K7, XPC, PROK2, TMX3, PALB2, C2CD3, SLC30A6, TUB, PTGR1, KHNYN, EEF2K, NSD1, DSN1, PHLPP2, MTHFR, PLCD3, SRSF2, HCFC1, MOV10, TTC24, GLIPR2, ALG8, BRCC3, RALY, MTHFSD,
ADPRHL1, EFCAB12, THNSL2, NRCAM, HECTD1, MOB3B, BIVM, WDR13, POLD4, SNX2, CCNT1, SLC25A43, MTF2, MC5R, CAMP, TMUB1, RPA1, ARSK, ST6GALNAC6, DEGS1, SIGLECL1, TIGD1, CYP2S1, ZNF775, ZNF782,
CHCHD4, GHITM, CENPB, RAB17, DPP6, ZBTB25, FIS1, SNRNP70, CEACAM3, TMEM236, PGAM5, ARL6IP6, ALDH3A1, ANKS6, ZNF302, TMEM138, RPS3, AUTS2, TIMM17A, LYL1, CCDC177, PGBD1, PPP1R7, ZNF26, LCN8,
DPF3, DECR1, LINC03042, CSF1, SMC1B, BAZ1B, SACK1F, SMPDL3A, GPR78, CSK, ZBTB37, EFNA4, SSH3, MAP3K10, TNFSF12, SFRP4, RHEBL1, OGFOD3, WDR45, ZNF417, SNX31, MAGI1, PLXND1, AGER, DOCK5,
PIMREG, LIG3, E2F6, CHST10, C1GALT1, FAM9B, CCZ1B, SLC5A10, GINS1, IQSEC1, DNMT3A, TRERF1, FDX2, WBP2NL, C8G, LARGE2, PRKCG, MYO1B, FZD2, PAN2, RPS24, ABCA8, MRPS18C, TBC1D29P, SCRT2,
AMPD2, MXI1, ZRANB2, ENO3, CCDC174, ZNF283, STX1A, SORBS3, RNF180, RXRA, MR1, BOC, ISG20, C9orf78, TSPAN1, SNX3, PRRC1, MS4A13, HID1, CCDC107, GSTT4, PRP4K, ZSWIM6, RPS2, RCN3,
SIGLEC15, INTS11, ENOSF1, SERPINB8, DNAH10, AARS1, C9, EPB41L2, GPX3, PNRC1, TRAM1, GRIN3A, PELI2, P2RY6, ZNF230, DCP1A, FAM227B, DEK, VWA5A, DDX47, MMP21, ZNF517, THRAP3, SLC26A10P, RAB24,
C1orf53, RAB9A, CEP89, TNFSF8, PPL, SPHK2, RHOH, WDR43, GIT1, PGGHG, CREG1, POLR3A, MAGOH, TPRG1L, RUNX3, SLC22A4, IRX5, PPIP5K2, SDF2, ESRRA, DPPA5, UBE2Q2, PLXNB3, DBI, STXBP2,
SOWAHD, FOXO6, CFAP100, LEMD3, C1orf167, STARD9, PPP1R8, USP15, TAFA3, PEF1, TTC34, TMEM185B, HARS2, ADGRL3, SLC5A11, COQ3, ABCA3, CTNNBL1, LRRC58, JAK1, ANKLE2, AMN1, GRAMD1B, IL13RA1, GDPGP1,
DIO3, LRATD2, ANO8, CDYL, CCS, CCDC28A, ZHX2, SMURF1, GCSH, POU3F2, FCRL5, SCUBE1, PTGR3, NGF, ERBB3, ZNF730, CDC14A, U2AF1, BHMT, EXOC6, BAALC, BICC1, GOLPH3, ZNF496, FANCD2,
DNAJC28, C10orf67, TACR2, GORASP1, GAMT, CEP57, NPM3, NRP1, ANAPC13, PUS3, USP41P, ALOX15, PNPLA4, ZNF488, PCID2, TBX2, NTSR2, TRIM50, ZBED5, SLC25A6, TCF19, CDC26, TMEM256, ATP1A1, DARS1,
MMP23B, RIOK1, GTF2H4, IL1R1, SLC12A6, OPN3, PPP1R14A, BCLAF1, NAA11, ZNF649, MPP3, EMC4, EPS15, FUZ, CDKN2B, NEDD8-MDP1, TMEM70, GEN1, CTBP2, ADRA2A, SFPQ, PRC1, ABCF2, CKAP2L, EYA1,
CYB561D1, GLIPR1L1, PTCH1, PPFIA1, ITPRIPL2, RWDD4, RPA2, SCNN1G, H2BC15, PLK1, NFKBIL1, TNFRSF8, HDGF, RBM25, HS3ST3B1, MECOM, EP400P1, CD109, GRM6, ZNF226, HPS4, JMJD6, MAVS, EPG5, TMCO4,
CDC5L, TRBJ2-1, NOC2L, CPOX, NCK1, AKR1B15, BCKDK, MYOZ1, GPATCH8, SLC16A7, IRF5, IGFBPL1, TRIB1, FMO4, GPR132, CBX8, WNK2, AUH, NDUFB1, TPGS2, MGAM, NFIL3, MDM4, TLL1, NHERF2,
FGFR4, GEMIN6, PAK6, PRRT4, CCDC38, EDARADD, TRAM2, TPBG, RPRD1A, RNF146, ARFIP2, RBM12, MYCBP, ZNF774, SYCE2, TRAK2, DAG1, PPM1J, NAF1, SUCNR1, PAX9, DAO, RAB31, GAA, ZNF628,
TEX261, SLC34A2, CLN6, RPL28, FCAMR, TBX15, CFAP69, BATF3, LYPLA2, GOLGA4, SYNRG, UMODL1, TOP3B, GAB4, SBK3, ZNF140, TRNT1, MTRNR2L1, EDA2R, SLC2A1, PKIA, LCOR, DLL3, PLEKHJ1, SNX5,
PHKA2, CCDC14, XAB2, POU4F1, CRABP1, MKRN2, BCO2, LIPT1, PI4K2A, ILK, IL4I1, NLRC4, SLC2A8, GAS7, CARD10, CAPN5, MCMBP, ME3, PRPF3, ZFP30, ABCA7, KHDRBS3, AKTIP, PHKA1, CFL1,
KMT5B, SLC27A1, TCERG1L, RNF43, EDNRA, AKAP8, CLYBL, EIF4A2, PMAIP1, DPP4, HAUS5, SLC7A6OS, SCN1B, ABCC10, XG, PISD, UQCRB, TELO2, FANCA, PRR7, SCOC, ARPC4, PPP1R9A, HOOK1, NPFFR2

Transcription factor: TBP (TATA-box binding protein)
